increased glomerular capsule space
Mus musculus, Mouse Genome Informatics, Mammalian Phenotype annotations of single-gene genotypes

increased volume of the luminal region between the glomerular capsule visceral and parietal layers, into which filtrate enters after passing through the filtration barrier from the glomerular capillaries

Identifier: MP:0011501
Synonyms: enlarged Bowman's space; expansion of Bowman's space; increased Bowman's space; increased glomerular urinary space
Parent terms: is a abnormal glomerular capsule space morphology

Genes whose perturbation gives this phenotype (23):
- Pkd2 (polycystin 2, transient receptor potential cation channel): Pkd2<tm1Gwu>/Pkd2<tm1Gwu> PMID:18782757
- Pja2 (praja ring finger ubiquitin ligase 2): Pja2<tm1.2Afel>/Pja2<tm1.2Afel> PMID:38379085
- Tns1 (tensin 1): Tns1<tm1Efu>/Tns1<tm1Efu> PMID:9087448
- Wwtr1 (WW domain containing transcription regulator 1): Wwtr1<tm1Whun>/Wwtr1<tm1Whun> PMID:17251353
- Glis2 (GLIS family zinc finger 2): Glis2<tm1Amj>/Glis2<tm1Amj> PMID:18227149
- Cldn17 (claudin 17): Cldn17<em#Prso>/Cldn17<em#Prso> PMID:35681477
- Mitf (melanogenesis associated transcription factor): Mitf<Tg(Tff3-Tmem207)2Tamo>/Mitf<+> PMID:28666097
- Lepr (leptin receptor): Lepr<db>/Lepr<db> PMID:36863097
- Mxi1 (MAX interactor 1, dimerization protein): Mxi1<tm1Rdp>/Mxi1<tm1Rdp> PMID:9624006
- Bicc1 (BicC family RNA binding protein 1): Bicc1<jcpk-bpk>/Bicc1<jcpk-bpk> PMID:8887273; Bicc1<jcpk>/Bicc1<jcpk> PMID:8887273
- Invs (inversin): Invs<inv>/Invs<inv> PMID:15213262
- Nphs1 (nephrosis 1, nephrin): Nphs1<tm1Rkl>/Nphs1<tm1Rkl> PMID:12039968; Nphs1<tm1Ktry>/Nphs1<tm1Ktry> PMID:11136707
- Bdkrb2 (bradykinin receptor, beta 2): Bdkrb2<tm1Jfh>/Bdkrb2<tm1Jfh> PMID:11015607
- Glis3 (GLIS family zinc finger 3): Glis3<tm1Amj>/Glis3<tm1Amj> PMID:19273592
- Ace (angiotensin I converting enzyme): Ace<tm2Keb>/Ace<tm2Keb> PMID:9153279
- Rrm2b (ribonucleotide reductase M2 B (TP53 inducible)): Rrm2b<Gt(OST85254)Lex>/Rrm2b<Gt(OST85254)Lex> PMID:15723268
- Col4a1 (collagen, type IV, alpha 1): Col4a1<tm1.1Ics>/Col4a1<tm1.1Ics> PMID:26260163
- Crim1 (cysteine rich transmembrane BMP regulator 1): Crim1<Gt(KST264)Byg>/Crim1<Gt(KST264)Byg> PMID:17460146
- Gne (glucosamine (UDP-N-acetyl)-2-epimerase/N-acetylmannosamine kinase): Gne<tm1.1Masn>/Gne<tm1.1Masn> PMID:22253810
- Dcn (decorin): Dcn<tm1Ioz>/Dcn<tm1Ioz> PMID:15277214
- Sctr (secretin receptor): Sctr<tm1Bkcc>/Sctr<tm1Bkcc> PMID:17283064
- Pkhd1 (polycystic kidney and hepatic disease 1): Pkhd1<tm1Gwu>/Pkhd1<tm1Gwu> PMID:18235088
- Uox (urate oxidase): Uox<tm1Bay>/Uox<tm1Bay> PMID:8290593; Uox<em1Cli>/Uox<em1Cli> PMID:28729031
